Organism: Homo sapiens
Source: Enrichr library DisGeNET
Set type: genes associated with a disease
Resource: https://www.disgenet.org

Genes (32):
ACKR1, AMACR, COX6A1, DCAF8, DNAJB2, DYNC1H1, EGFR, EGR2, FGD4, FIG4, GARS1, GDAP1, GJB1, HK1, KIF1B, LMNA, LRSAM1, MFN2, MPZ, MTMR2, NDRG1, NEFL, PMP22, PRNP, PRX,
RNMT, SBF2, SH3TC2, SLC12A6, SPTLC1, TFG, TRPV4

Set: Hereditary Motor and Sensory Neuropathies
